# AT3G42860 binding targets

Organism: Arabidopsis thaliana
Source: Plant Cistrome DAP-seq (O'Malley et al. 2016)
Assay: DAP-seq on native, methylated leaf genomic DNA
Peaks: 2415
Target rule: peak summit from 1,000 bp upstream to 200 bp downstream of the gene start

Genes with a peak near their start (1003):
ATB' GAMMA, WAKL6, RRS1, AT4G26055, AT2G40113, AT1G18335, AT1G74300, AT5G11250, GH9B6, AT5G01670, AT3G45660, WRKY50, HAT3, AT3G21351, SYP121, AT1G70420, GSA1, AT1G07473, ckl4, PERK9, RPL12-C, AT4G24310, SDH2-3, EPF1, AT3G47100,
AT2G39420, CAD6, ILR2, AT4G16630, AT3G26950, AT1G06923, AT5G06990, VSR6, ATPMEPCRC, AT5G44910, AT1G29730, WOX4, AT2G21520, NodGS, AT3G62850, AT4G18205, AT4G12840, AT1G01540, AT1G49020, AT3G49370, AT5G57230, AT1G63230, AT1G21520, OWL1, AT1G52860,
KAC1, MKK2, AT2G44390, YDA, LUL3, NSL1, AT4G14385, UBC33, AT1G29740, AT3G48237, AT5G24040, SOG1, AT3G12040, AT2G43620, TEJ, HO4, AT2G28390, AT5G55610, AT5G28823, AT1G12760, AT3G24610, PHS1, VPS26A, AT1G30730, AT1G02410,
AT3G33187, hemb2, TTA1, AT2G32220, NAC016, AT4G22310, AT4G08691, AT1G04420, AT3G50651, AT5G14020, AT1G75163, LCR43, AT2G39980, AT1G13550, PCB2, ALD1, AT3G46990, AT1G27180, AT5G18630, SP1L4, ATOBGM, AT2G44400, AT5G28660, CYP705A12, AT5G01350,
NF-YC8, AT4G26380, AT5G44585, AT1G51790, AT4G01740, AT3G15710, MPK3, AT1G74448, AT2G31990, AT1G12150, AT4G20100, TI1, AT2G20830, AT5G08310, GAUT6, RABA1e, AT5G38210, AT5MAT, CYP705A33, CARA, AT3G24518, AT3G58610, AT2G33847, AT2G37440, RBL6,
AT5G37210, AT2G06025, AT3G42550, AT4G27740, AT3G49410, AT3G62220, AT1G23510, PGR5-LIKE A, CYP76C7, FRU, AT1G08210, AT3G04220, AT1G03370, AT5G47980, SIEL, AT5G25450, AT5G16880, AT1G12030, AT5G11970, AT1G56460, NRPB10, OCT6, AT1G55450, AT3G48640, SCPL19,
AT4G27852, emb1513, EMB3137, APTX, AT5G18360, AT5G18210, scpl46, AT5G66240, AT4G08555, AT1G33880, AT1G31220, emb2746, ATL15, ACLA-3, AT1G29180, AT1G21280, AT5G27495, AT1G15410, AT1G33475, ACS5, AT3G04970, AT5G13950, AT1G64830, AT1G23710, AT5G65166,
AT3G19660, MKS1, AT2G33900, AT3G53170, MIR168b, VAP27-1, GSTU28, AT5G63168, EDA8, AT2G01023, ATSAC1B, AT1G02360, UKL2, AT5G66490, AT1G15400, THO7, LigB, FEY, AT1G15530, AT5G54720, OFP4, EP3, LSF1, AT3G01820, AT3G01961,
AT1G74780, AT2G34160, MEA, NPR4, AT1G69790, CAD1, AT5G52800, AT3G21340, YLS8, AT3G15518, CRK2, MVD1, CHR17, AT4G02250, PLL2, NPL41, AT4G14615, AT3G12900, ABCB11, AT1G71210, STT3A, AT1G66910, AT1G10340, LPPepsilon1, TAF4B,
AHP5, AT1G20380, AT1G43680, AT4G26550, AT1G05575, AT3G48570, EMB2766, AT3G18790, AT3G52105, WRKY29, AT4G16195, BAK1, FBW2, AT1G28250, AT4G20770, DEL3, AT4G16500, AT1G55928, AT4G27300, AT3G09030, AT4G29260, MPK2, AT4G00005, AT3G11640, AT3G27420,
AT1G72290, SPL1, AT4G11790, CK1, AT1G65845, AT3G01830, AT1G72870, AT5G27010, AT5G59680, AT1G59570, AT3G03845, IWS1, AMT1;1, STP1, AT3G63380, AT3G13880, AT3G20380, AT4G27640, MEK1, AT5G64120, ETG1, AT5G40595, AT2G27590, AT3G18930, ATMND1,
AT4G30640, PROPEP3, AT5G28320, LUH, NPR1, CYP704A2, AT1G76970, CNGC8, AT2G46150, AT2G33970, AT5G42440, AT3G15930, POLA2, SWI3C, AT1G53370, AT4G17998, AT1G05700, AT1G13000, LUL4, CRK31, XRCC4, AT2G31345, AT4G32360, DUR3, AT1G33610,
MMD1, AT4G23970, AT1G69550, LYK5, AT4G01735, AT4G24300, LUT2, AT4G08360, AT1G77260, AT3G02790, AT3G27400, PDV2, CHI, AT5G28310, AT1G36970, AT1G30020, AT4G11521, PP2C5, AT4G32970, CCR1, AT3G54520, AT1G72860, CYP78A8, AT1G72060, CYP705A28,
AT2G44770, AT1G17160, AT2G27660, AT2G43690, AT5G66480, AT1G56540, WRKY47, MSRB2, SUVH4, AT2G39210, pEARLI4, AT2G39580, AT3G44700, AT5G43520, AT1G03030, AT5G08460, AT3G09960, AT2G39540, UPS1, SYP111, TT2, PEN3, FKF1, AT5G08450, AT2G43760,
MEE39, AT5G11325, SUT2, AT3G28480, AT3G01740, AT4G21240, ARF1, AT1G60420, MAPKKK14, AT1G60830, FQR1, CAX4, RHS19, PPI2, RLP46, MED6, LYM2, AT3G13594, AT4G12010, AT4G20000, BSL1, AT1G06330, SRS2, ERO1, STOP1,
AT1G05450, AT5G62770, CRK34, AT2G21840, AT1G16225, XGD1, NHO1, GA2OX4, AT4G39952, IAA2, AT5G55131, ABCI12, AT2G37780, GCS1, AT5G62420, AT2G30180, AT1G65500, AT2G40020, AT2G35910, IRX15-L, AT4G20080, AT4G24090, AT1G54355, PDE337, AT4G32390,
AT3G57460, UGT76C2, AT1G20515, AT4G11900, CNGC17, INT4, AT5G39770, PSD1, AT1G10490, AT5G18661, AT1G72110, AT2G01560, WAVH2, AT4G38552, CRK14, AT5G38610, TOP3A, AT2G37680, AT4G23720, AT3G27150, AT3G27416, AT1G09195, AT5G13890, AT1G59910, MYB41,
AT5G48440, 3BETAHSD/D1, AT5G05190, XBAT34, AT1G17610, AT5G54760, EXO70F1, GLR2.1, AT4G18460, AT4G18000, MLO14, AT3G57700, SLY2, AT2G29790, AT2G29995, AT5G43100, JAZ1, AT2G20835, AT5G38440, LAG13, PEX19-1, AT5G55132, AGL66, CYP81D5, PUB12,
AT1G50180, AT1G13010, IOS1, DIN10, AGL81, PLC1, AT3G28630, CBP60G, SULTR1;2, WAKL4, AT1G12160, AT5G10690, AT1G17860, AT1G65486, AT4G19520, AT5G46325, AT1G49870, AT1G16260, AT2G22030, AT2G41178, AT5G27020, AT3G10720, AT1G17640, AT5G27490, AT3G59052,
GH9B16, AT5G23520, ZIP2, PYRB, AT5G23900, EBS1, SLP1, AT2G39040, AT1G13485, AT5G57960, QSOX1, PSAD-2, CEN2, AT4G40011, EXO70H2, CYP71B7, IDD1, AT5G37480, AT3G13500, AT3G47090, ESP, AT1G51370, AT1G23840, AT5G45000, NIP3;1,
AT4G16710, AT1G73740, AT2G14635, DRIP1, ABCB12, AT5G13940, AT1G47497, AT3G09050, AT1G09410, AT1G51860, AT5G13210, RHD3, AT1G80450, AT1G26200, NS1, AT4G34480, GH9B1, AT3G49400, AT2G15170, AT2G43780, AT5G38990, AT3G32047, AT4G24290, AT2G17043, AT3G18450,
SDR5, ANN5, AT4G38560, AT3G63400, PDE334, BAP2, HSL1, PSK6, AT3G21650, sks4, AT5G60320, CRK23, AT1G74750, AT2G42060, AT2G46535, NiaP, AT1G26930, LOV1, AT1G60380, AT1G24440, AT3G14140, AT5G10695, AT3G58940, AT5G25440, AT4G19985,
AT3G19663, AT4G03965, PDIL1-3, AT4G40065, AT4G34420, AT1G64840, AT5G64540, AT1G19880, AT5G36930, AT2G44380, AT1G72120, AT4G03480, CLPP5, CRK26, AUG1, AT2G43890, AT4G26940, AT1G19860, AT1G01440, AT5G48657, AT1G77770, HAP8, AT3G61010, RLP38, AT3G60290,
AT4G25740, AT3G62200, BPEp, AT2G39415, CNX5, CESA5, AT2G04740, AT5G28830, AT3G16565, AT4G18250, AT3G31051, AT4G17280, AT2G45670, AT1G74620, AT1G26690, AT5G38250, AT4G23460, AKR4C10, CSN5A, AT2G15780, FCLY, GH9B17, AT5G38270, NTMC2T4, AT5G25930,
AT2G20562, AT5G44470, HR3, SIB2, IIL1, DAF1, AT1G28840, AT1G10180, AT4G15070, AT5G67020, AT5G55600, RTL1, CYP705A20, AT5G23989, AT5G07650, AT5G41170, AT2G22650, AT3G58720, AT1G65481, AT3G06142, AT1G11320, SNOR37-2, LHT7, PAP9, AT5G48605,
GER2, VAD1, VSR5, ERF14, AT1G30780, AGP6, AT3G58600, AT1G01448, AT4G19220, CR4, AT5G07360, AT5G39020, AT1G63860, AT5G63900, AT2G45500, MYB23, UVR8, LEA14, AT1G07476, AT1G49030, AT2G22230, CRK5, SMC6A, MYB108, LPA1,
HAOX1, AT1G52870, AT2G45620, ENGase85A, AT4G18465, ACA2, AT2G14878, MIR870, AT2G28570, CAT8, GOS11, AT2G04495, AT3G47110, AT2G32520, CRK11, AT1G19380, AT3G04721, AT2G33780, AT1G71080, AT3G22250, CAM3, AT3G14740, ABCG42, PRX52, AT5G44090,
CARB, PEX11D, GER1, AT1G53366, AT4G37700, AT4G27745, CYP71B2, AT2G34930, AT3G51360, AT4G38820, ATSYTF, NRPB12, AT4G22530, HEMA2, HLECRK, AT4G08850, IQD23, AT2G33890, IRT1, AT4G32870, AT3G04854, AT1G70209, CYP78A6, AT4G11270, AT4G00905,
AT1G14990, TRX-M4, AT1G77270, AT3G23175, AT1G51805, AT3G11825, ABCB17, AT3G47830, AT2G24600, CYP705A25, AT1G48080, AT4G03460, AT1G28850, AT1G64385, STN7, AGP11, AT3G45180, PHT4;3, CYCA2;3, AT1G13480, AT4G16510, scpl26, AT2G40010, AT3G62080, AT4G11630,
AMY2, AT1G71691, ARSK1, SEP1, AT2G23200, AT4G34150, MPK17, AT4G22305, AT3G03500, ACA1, AT3G55700, AT1G56180, AT5G14030, AT3G59470, AT5G59990, AT3G05390, AT5G17110, AT5G64541, EXO70C2, AT1G44020, VIK, WAK2, AT3G48710, AT3G51330, GGPS4,
AT5G05300, ZWI, AT3G50845, AT1G78190, AT3G05700, TAS3, AT2G17760, AT1G49032, ILL3, CBL7, LOL2, AT1G16670, NAK, AT5G14210, AT3G45638, AT5G16170, VCL1, AT5G40590, AT2G32295, AT4G27620, AT1G68872, TBL30, AT3G62988, AT1G15540, CYP81D7,
AT1G19240, AT1G17600, AT3G55410, AT1G34570, ECA2, AT4G23610, AT4G33910, AT5G13970, AT1G59865, AT5G58720, HMT-1, MGH3, AT5G38910, AT1G15885, OVA5, CYP81D3, PRA1.G2, AT2G43630, AT3G59695, AT1G07175, AT1G15030, PR4, AT1G74770, ROPGEF6, LDOX,
RGXT2, AT5G44920, AT2G46915, OASA2, AT1G70810, ALG10, AT1G16270, AT5G40800, AT5G06330, AT2G30220, G6PD4, AT1G19410, ATHAL3B, AT1G45229, AT4G16162, AT4G00200, AT3G51340, AT5G05310, COBL5, AT4G22840, OTP87, AT4G12850, AT4G15563, AT5G51800, PIRL1,
AT1G27695, AT1G52780, AT1G76780, AT4G14390, CRK15, UMAMIT37, AT3G20360, CAM2, MC2, AT3G09040, AT2G45730, AT5G26180, CNGC3, AT5G63195, AT1G23830, AT5G48175, AT1G13380, AT2G04860, EXL7, RKD4, AT2G05140, FH4, AT1G63740, AT1G02405, MPK6,
AT3G27845, VTC5, 2A6, PA200, AT1G53635, NAF1, ELF5A-3, AT1G75710, RPM1, AT2G39530, AT3G50860, AT1G26100, AT1G73875, AT1G30720, AT4G21140, PP2-B6, AT2G36885, AT5G67410, UBP11, AT4G22850, AT1G15890, LECRKA4.1, AT3G57790, AT3G16300, DABB1,
AT3G48240, emb2739, AT2G44220, AT3G55790, AT1G74360, LYK4, AT3G10250, PUP8, RPS2, AT3G09060, ACLA-1, HAP6, AT1G10900, AT1G51850, AT4G25580, AT5G51590, CXE13, AT3G20160, AT4G27120, AT1G67635, PBCP, AT2G21850, WRKY35, AT5G32450, AT3G01513,
AT2G42110, AT1G48640, AT4G22640, AT5G06480, AT1G55460, ZAR1, AT1G52200, AT2G36440, AT5G37240, RK3, AT5G23903, WRKY19, NDL2, AGO4, NDT1, AT5G07770, AT3G57960, PEN2, AT1G53350, AT4G18900, AT3G19010, AT1G34420, AT4G36960, PAO3, AT4G13500,
CW9, CRK6, ARFA1E, AT1G65483, AT5G67010, CDI, AT5G63200, AT5G22560, AT3G01920, Kin3, AT5G09630, CCX4, AT5G44375, AT1G48200, AT5G16870, AT5G36925, AT1G65850, AT1G69450, AT1G66780, PSK1, AT5G51380, AT5G49555, AT1G77290, Cand6, AT1G29179,
AT1G76120, EMB3123, AT5G67411, HAE, AT2G38550, CYP705A6, MS2, CRK10, CLV1, IPK2a, AT3G48080, AT2G35790, AT5G51300, NUDX27, PLL5, AT1G51645, AT5G42420, BIA1, AT2G24130, AT1G16100, FH8, TCP20, AT1G17850, SULTR1;1, OGG1,
AT1G74790, SOBIR1, AT5G52810, MRPL11, AT3G15357, AT1G69980, AT3G13335, AT1G22550, LIP1, AT2G28270, AT1G67620, THH1, SCPL45, AT1G74610, AT3G46280, AT1G01660, AT4G23470, WAKL2, AT5G40690, AT3G26440, SNAP33, AT2G37820, PHT4;6, PROT2, AT1G76070,
CERK1, AT1G67930, AT1G48070

Family: zfGRF
Product: zinc knuckle (CCHC-type) family protein
GEO sample: GSM1925813
